Set: regulation of membrane permeability (GO:0090559)
Species: Danio rerio
Database: FishEnrichr library GO Biological Process GeneRIF
Set type: genes linked to the term through PubMed papers that mention both

Genes (10):
- aqp1a.1 (aquaporin 1 (Colton blood group) a, tandem duplicate 1)
- aqp4 (aquaporin 4)
- atp1a1a.1 (ATPase Na+/K+ transporting subunit alpha 1a, tandem duplicate 1)
- cldn5a (claudin 5a)
- fxyd3 (FXYD domain containing ion transport regulator 3)
- myh9a (myosin, heavy chain 9a, non-muscle)
- nme2a (NME/NM23 nucleoside diphosphate kinase 2a)
- nme2b.1 (NME/NM23 nucleoside diphosphate kinase 2b, tandem duplicate 1)
- nme2b.2 (NME/NM23 nucleoside diphosphate kinase 2b, tandem duplicate 2)
- s1pr1 (sphingosine-1-phosphate receptor 1)
